SGK2 (Homo sapiens): relations recorded in curated interaction databases

SGK2 interacts with AIP (IntAct/BioGRID) [PMID 32707033]; APP (BioGRID) [PMID 21832049]; CCT3 (IntAct/BioGRID) [PMID 25852190]; CCT4 (IntAct/BioGRID) [PMID 25852190]; CCT5 (IntAct/BioGRID) [PMID 25852190]; CCT6A (IntAct/BioGRID) [PMID 25852190]; CCT7 (IntAct/BioGRID) [PMID 25852190]; CCT8 (IntAct/BioGRID) [PMID 25852190]; CDC37 (IntAct/BioGRID) [PMID 32707033, 33961781]; DAPK1 (IntAct/BioGRID) [PMID 29513927]; DDX5 (IntAct/BioGRID) [PMID 25852190]; ERP44 (IntAct/BioGRID) [PMID 32707033]; FKBP5 (IntAct/BioGRID) [PMID 25852190, 32707033, 33961781]; HIRIP3 (IntAct/BioGRID) [PMID 32296183]; HMGCS1 (BioGRID) [PMID 19953087]; HNF1A (BIND) [PMID 14988562]; HNF4A (BIND) [PMID 14988562]; HNRNPL (BioGRID) [PMID 28611215]; HSP90AA1 (IntAct/BioGRID) [PMID 22939624, 32707033, 33961781]; HSP90AA5P (BioGRID) [PMID 33961781]; HSP90AB1 (IntAct/BioGRID) [PMID 22939624, 32707033, 33961781]; HSP90AB3P (BioGRID) [PMID 33961781]; HSP90AB4P (BioGRID) [PMID 33961781]; IL3RA (IntAct/BioGRID) [PMID 21988832]; ILF3 (IntAct/BioGRID) [PMID 25852190].
SGK2 interacts with MBD2 (IntAct) [PMID 27593931]; NEDD4 (BioGRID) [PMID 19953087]; NEDD4L (BioGRID) [PMID 19953087]; PDPK1 (HPRD) [PMID 10548550]; PHAX (BioGRID) [PMID 15574332]; PHKA1 (BioGRID) [PMID 33961781]; PMM2 (IntAct/BioGRID) [PMID 32296183]; PTOV1 (BioGRID) [PMID 34654719]; SGK3 (IntAct/BioGRID) [PMID 32707033]; TCP1 (IntAct/BioGRID) [PMID 25852190]; TPT1 (BioGRID) [PMID 28846114].